Organism: Candida tropicalis MYA-3404
Source: Gene Ontology annotations
Aspect: molecular function
Evidence codes: IEA electronic annotation

Genes annotated directly: enables, IEA (57):
DUR4, XUT1, HGT4, CTRG_00860, CTRG_01648, CTRG_05662, CTRG_00868, HGT12, CTRG_06249, CTRG_00558, GIT1, PHO91, DUR3, HGT9, CTRG_02514, HGT17, CTRG_05753, CTRG_04694, CTRG_00741, CTRG_02833, CTRG_03663, CTRG_06213, PHO87, HGT7, CTRG_03572,
CTRG_02628, CTRG_03602, CTRG_05438, CTRG_03659, CTRG_01741, CTRG_02865, JEN1, HGT20, CTRG_00870, TPO4, CTRG_05160, CTRG_02616, CTRG_01165, HXT5, HGT16, HGT3, HGT18, DAL4, PET9, CTRG_02643, CTRG_04581, HGT14, HGT19, CTRG_06212, HGT2,
CTRG_04303, PHO84, CTRG_02506, ITR1, SMF3, CTRG_01742, CTRG_00874

Further genes annotated to more specific terms (216):
AAP1, AGP3, ALI1, ALP1, ALR1, ARR3, ATM1, ATP1, ATP16, ATP2, ATP20, ATP3, ATP4, ATP5, ATP7, CAN1, CAN2, CAN3, CCC2, CCH1, CDR2, CDR4, CNH1, CNT, COX13,
COX4, COX5, COX6, COX8, COX9, CRP1, CTR1, CTR2, CTRG_00007, CTRG_00040, CTRG_00051, CTRG_00090, CTRG_00106, CTRG_00119, CTRG_00222, CTRG_00234, CTRG_00286, CTRG_00430, CTRG_00456, CTRG_00631, CTRG_00638, CTRG_00918, CTRG_00951, CTRG_01121, CTRG_01125,
CTRG_01143, CTRG_01205, CTRG_01352, CTRG_01353, CTRG_01398, CTRG_01409, CTRG_01411, CTRG_01413, CTRG_01700, CTRG_01848, CTRG_01849, CTRG_01910, CTRG_02046, CTRG_02082, CTRG_02211, CTRG_02313, CTRG_02336, CTRG_02400, CTRG_02526, CTRG_02576, CTRG_02606, CTRG_02609, CTRG_02610, CTRG_02613, CTRG_02741,
CTRG_02762, CTRG_02912, CTRG_03034, CTRG_03204, CTRG_03209, CTRG_03413, CTRG_03526, CTRG_03589, CTRG_03603, CTRG_03676, CTRG_03683, CTRG_03723, CTRG_03757, CTRG_03775, CTRG_03955, CTRG_04037, CTRG_04098, CTRG_04387, CTRG_04499, CTRG_04646, CTRG_04696, CTRG_04985, CTRG_04987, CTRG_04991, CTRG_05022,
CTRG_05023, CTRG_05148, CTRG_05195, CTRG_05269, CTRG_05344, CTRG_05345, CTRG_05346, CTRG_05347, CTRG_05349, CTRG_05431, CTRG_05498, CTRG_05560, CTRG_05626, CTRG_05663, CTRG_05689, CTRG_05726, CTRG_05781, CTRG_05824, CTRG_05841, CTRG_05872, CTRG_05890, CTRG_06081, CTRG_06084, CTRG_06098, CTRG_06100,
CTRG_06184, CTRG_06219, CTRG_06235, CTRG_06250, CUP5, ENA2, FCY2, FCY21, FCY23, FCY24, FESUR1, FGR2, FRP1, FRP2, FTR1, FTR2, GAP1, GAP2, GAP4, GAP5, GAP6, GEF2, GNP1, GPT1, HAK1,
HET1, HGT10, HIP1, HNM1, HNM3, HNM4, HSP30, HSP31, HST6, JEN2, LYP1, MDL1, MDL2, MDR1, MEP1, MEP2, MID1, MNR2, MRS2, MRS4, MUP1, NGT1, NHX1, NUP, OPT1,
OPT7, PHO89, PMA1, PMC1, PMR1, POR1, PXA1, PXA2, QCR7, QCR8, QCR9, QDR1, RIP1, SIT1, SNQ2, SSY1, STV1, SUL2, TIM17, TIM23, TIM44, TOK1, TOM40, TOM7, TPO5,
TRK1, UGA4, UGA6, VCX1, VMA11, VMA13, VMA4, VMA7, VMA8, VPH1, VRG4, WAL1, YEA4, YOR1, ZRT1, ZRT2

GO term: transporter activity
Enables the directed movement of substances (such as macromolecules, small molecules, ions) into, out of or within a cell, accross or in between cells.
Identifier: GO:0005215
Parent terms: is a molecular_function
Child terms with annotated genes: transmembrane transporter activity (255); lipid transfer activity (1); intramembrane lipid carrier activity (5); protein transporter activity (5)
